embryonic abdominal segment 1
Drosophila melanogaster, FlyBase phenotype annotations (phenotypic class, or the anatomical structure affected)

Any abdominal segment 1 of the embryo.

Identifier: FBbt:00000173
Parent terms: is a abdominal segment 1; is a embryonic anterior abdominal segment
Child terms with annotated genes: abdominal tracheal primordium 1 (2)

Genes whose perturbation gives this phenotype (27):
- Acsl (Acyl-CoA synthetase long-chain): Acsl<1> PMID:21385576; Acsl<8> (maternal effect) PMID:21385576; Acsl<1> (maternal effect) PMID:21385576
- alb (alberich): alb<404>
- Asx (Additional sex combs): Asx<unspecified> (ectopic) PMID:10850656
- bcd (bicoid): bcd<unspecified>
- D (Dichaete): D<r11> PMID:9735360
- esc (extra sexcombs): esc<unspecified> PMID:6631324
- exd (extradenticle): exd<1> PMID:21276241; exd<2> (ventral) PMID:1976570
- hb (hunchback): hb<6> PMID:8001780
- hth (homothorax): hth<C1> PMID:9346235; hth<5E04> PMID:9346235
- kni (knirps): kni<IIIE48>
- Kr (Kruppel): Kr<23> PMID:3917552; Kr<19> PMID:3917552; Kr<24> PMID:3917552; 11 more
- nanos (nanos): nanos<unspecified>; nanos<L7>
- odd (odd skipped): odd<hd1> (anterior) PMID:2120051
- osk (oskar): osk<unspecified>
- Pc (Polycomb): Pc<unspecified>
- Pcl (Polycomblike): Pcl<unspecified>
- psq (pipsqueak): psq<P1>; psq<P1> (maternal effect) PMID:8306882; psq<P4> (maternal effect) PMID:8306882; 2 more
- pum (pumilio): pum<unspecified>
- put (punt): put<10460> (heat sensitive) PMID:9504926; put<62> (heat sensitive) PMID:9504926; put<51> (heat sensitive) PMID:9504926; 1 more
- rl (rolled): rl<Sem> (maternal effect) PMID:8124723
- stau (staufen): stau<unspecified>
- swa (swallow): swa<unspecified>
- tud (tudor): tud<unspecified> (maternal effect)
- Ubx (Ultrabithorax): Ubx<79f>
- upd3 (unpaired 3): upd3<UE69> PMID:16277982
- vas (vasa): vas<unspecified>
- vls (valois): vls<unspecified> (maternal effect)

Further genes annotated to more specific terms (2):
- hh (hedgehog)
- Pten (Phosphatase and tensin homolog)
